HPO Gene-Disease Associations
Organism: Homo sapiens
Source: Harmonizome
Phenotype-causing gene mutations of human phenotypes from disease knowledgebases

sclerotic cranial sutures: MMP2
  An increased density in the cranial sutures following obliteration. (Human Phenotype Ontology, HP_0005441)
short stepped shuffling gait: DCTN1
leg muscle stiffness: VAMP1
juvenile cortical cataract: NF2
abnormality of the proximal tibial epiphysis: COL11A1
  Any abnormality of the proximal epiphysis of the tibia. (Human Phenotype Ontology, HP_0010591)
large artery calcification: ABCC6
  Calcification, that is, pathological deposition of calcium salts, of the large, conduit arteries (aorta, subclavian, carotid, iliac, renal, axillary, femoral, brachial). (Human Phenotype Ontology, HP_0012455)
labial hypertrophy: AGPAT2, BSCL2, ESCO2, LMNA
congenital foot contractures: ZC4H2
exercise-induced muscle stiffness: CAV3, PHKA1, SLC16A1
  A type of muscle stiffness that occurs following physical exertion. (Human Phenotype Ontology, HP_0008967)
abnormality of urine bicarbonate concentration: ALDOB, OCRL
  An abnormality of the concentration of hydrogencarbonate in the urine. (Human Phenotype Ontology, HP_0011279)
abnormally prominent line of schwalbe: PITX2, PTEN
tubular basement membrane disintegration: MUC1, NPHP1, TMEM67, XPNPEP3
  DIsruption and breaking up of the basement membrane of the tubules of the kidney. (Human Phenotype Ontology, HP_0005583)
abnormal mitochondrial morphology: SLC25A3, TAFAZZIN
  Any structural anomaly of the mitochondria. (Human Phenotype Ontology, HP_0008322)
recurrent haemophilus influenzae infections: CFI, RPGR
  Increased susceptibility to Haemophilus influenzae infections as manifested by recurrent episodes of infection by Haemophilus influenzae. (Human Phenotype Ontology, HP_0005376)
severe failure to thrive: ERCC6, FIG4, INSR, PEX7, ZFP57
superior rectus atrophy: KIF21A
  Atrophy of the superior rectus, the extraocular muscle whose primary function is to elevate the globe. (Human Phenotype Ontology, HP_0012242)
hepatic abscesses due to immunodeficiency: CYBA, CYBB, NCF1, NCF2
primary hypothyroidism: CTNS
  A type of hypothyroidism that results from a defect in the thyroid gland. (Human Phenotype Ontology, HP_0000832)
aplasia of the optic tract: BMP4
osteomyelitis leading to amputation due to slow healing fractures: MPV17, MTAP
long-tract signs: APOE, APP, PSEN1, SQSTM1, TNFRSF11A
  Long-tract signs refer to symptoms that are attributable to the involvement of the long fiber tracts in the spinal cord, which connect the spinal cord to the brain and mediate spinal and motor functions. (Human Phenotype Ontology, HP_0002423)
elevated right atrial pressure: BMPR2
exercise-induced muscle fatigue: AMPD1, SLC16A1
  An abnormally increased tendency towards muscle fatigue induced by physical exercise. (Human Phenotype Ontology, HP_0009020)
beaking of vertebral bodies t12-l3: GNPTAB
aortic root dilatation: B3GAT3, COL1A1, COL5A1, COL5A2, FBN1, FBN2
radial deviation of the 2nd finger: BMP2, BMPR1B, FLNA, GDF5, IHH
  Displacement of the 2nd finger towards the radial side. (Human Phenotype Ontology, HP_0009467)
short hard palate: GLI2, WNT5A
  Distance between the labial point of the incisive papilla to the midline junction of the hard and soft palate more than 2 SD below the mean (objective) or apparently decreased length of the hard palate (subjective). (Human Phenotype Ontology, HP_0010290)
thymus hyperplasia: AKT1, PTEN
  Enlargement of the thymus. (Human Phenotype Ontology, HP_0010516)
laryngeal edema: SERPING1
  An abnormal accumulation of fluid and swelling in the tissues of the larynx. (Human Phenotype Ontology, HP_0012027)
ischemic stroke: ACVRL1, COL4A1, ENG, GUCY1A1, SLC2A10
